e-cadherin
Homo sapiens, Harmonizome dataset Phosphosite Textmining Biological Term Annotations

Set type: biological term
Association: protein-biological term associations by occurrence of biological term in abstracts of publications describing phosphosite on protein
Measurement: association by text-mining

Genes (48):
AKT1, AMOT, APC, BAD, CDH1, CDKN1B, CEACAM1, CRK, CSNK1E, CTNNB1, CTNND1, CTTN, DOK1, ERBB2, EZR, FOXO1, FOXO3, GSK3B, H3C1, IQGAP1, ITGB1, JUP, MAPK1, MAPK3, MET,
MUC1, NDRG1, NECTIN2, NFE2L2, NUMB, PARD6A, PKD1, PRKD1, PTK2, PXN, RAB11FIP2, RACK1, SCRIB, SMAD2, SMAD3, SNAI1, SNAI2, STAT3, STAT5A, STK24, TDP2, YAP1, YES1
